Organism: Mus musculus
Source: Alliance of Genome Resources curated wild-type expression
Aspect: anatomical structure

Genes expressed here (58):
- Hoxa1 (homeobox A1): (TS12, RNA in situ) PMID:1693558
- Ptk7 (PTK7 protein tyrosine kinase 7): (TS13, RNA in situ) PMID:15019986
- Sdc1 (syndecan 1): (TS13, immunohistochemistry) PMID:1765004
- Snai1 (snail family zinc finger 1): (TS13, RNA in situ) PMID:9671584
- Dtna (dystrobrevin alpha): (TS13, immunohistochemistry) PMID:15261837
- Myog (myogenin): (TS14, RNA in situ) PMID:7789282
- Rbpj (recombination signal binding protein for immunoglobulin kappa J region): (TS13, immunohistochemistry) PMID:9102301
- Egln3 (egl-9 family hypoxia-inducible factor 3): (TS13, immunohistochemistry) PMID:10543731
- Foxc1 (forkhead box C1): (TS14, RNA in situ) PMID:8375339; (TS13, RNA in situ) PMID:8375339
- Pax3 (paired box 3): (TS13, RNA in situ) PMID:10079236
- Crabp1 (cellular retinoic acid binding protein I): (TS14, immunohistochemistry) PMID:1842359
- Tcf15 (transcription factor 15): (TS13, RNA in situ) PMID:11311163; (TS12, RNA in situ) PMID:9466889
- Tgfb2 (transforming growth factor, beta 2): (TS13, RNA in situ) PMID:7687212
- Uncx (UNC homeobox): (TS14, RNA in situ) PMID:10545229
- Notch1 (notch 1): (TS13, RNA in situ) PMID:8892234
- Epha7 (Eph receptor A7): (TS13, RNA in situ) PMID:8806819; (TS14, RNA in situ) PMID:8806819; 1 more
- Pax1 (paired box 1): (TS13, RNA in situ) PMID:8026324; (TS13, RNA in situ) PMID:8565825; 1 more
- Pdgfa (platelet derived growth factor, alpha): (TS13, RNA in situ) PMID:11060232; (TS12, RNA in situ) PMID:1451656
- Meox1 (mesenchyme homeobox 1): (TS14, RNA in situ) PMID:10545229; (TS13, immunohistochemistry) PMID:9032023; 3 more
- Fscn1 (fascin actin-bundling protein 1): (TS12, RNA in situ) PMID:15465486
- Fgfr2 (fibroblast growth factor receptor 2): (TS12, RNA in situ) PMID:1667382; (TS13, RNA in situ) PMID:8026341
- Fn1 (fibronectin 1): (TS12, immunohistochemistry) PMID:8306876; (TS13, immunohistochemistry) PMID:8306876
- Gtf2ird1 (general transcription factor II I repeat domain-containing 1): (TS13, immunohistochemistry) PMID:12971990
- Cited1 (Cbp/p300-interacting transactivator with Glu/Asp-rich carboxy-terminal domain 1): (TS13, RNA in situ) PMID:9533950
- Fgfr4 (fibroblast growth factor receptor 4): (TS14, RNA in situ) PMID:14517998
- Actc1 (actin, alpha, cardiac muscle 1): (TS14, RNA in situ) PMID:3075543
- Dll1 (delta like canonical Notch ligand 1): (TS13, RNA in situ) PMID:9102301; (TS14, RNA in situ) PMID:9102301
- Foxc2 (forkhead box C2): (TS13, RNA in situ) PMID:33667029
- Fgfr1 (fibroblast growth factor receptor 1): (TS13, RNA in situ) PMID:1321062; (TS14, RNA in situ) PMID:1321062
- Shroom3 (shroom family member 3): (TS12, RNA in situ) PMID:14613977
- Daam2 (dishevelled associated activator of morphogenesis 2): (TS12, RNA in situ) PMID:15533824
- Nbl1 (NBL1, DAN family BMP antagonist): (TS13, RNA in situ) PMID:9831647
- Sall1 (spalt like transcription factor 1): (TS12, RNA in situ) PMID:11231076
- Igf2 (insulin-like growth factor 2): (TS13, RNA in situ) PMID:1964408
- Foxd2 (forkhead box D2): (TS14, RNA in situ) PMID:8375339
- Lmo2 (LIM domain only 2): (TS12, RNA in situ) PMID:10631184
- Grem1 (gremlin 1, DAN family BMP antagonist): (TS13, RNA in situ) PMID:10208746
- Snai2 (snail family zinc finger 2): (TS13, RNA in situ) PMID:9671584
- Rara (retinoic acid receptor, alpha): (TS14, RNA in situ) PMID:1849812
- Htr2b (5-hydroxytryptamine (serotonin) receptor 2B): (TS13, immunohistochemistry) PMID:9165122
- Pdgfra (platelet derived growth factor receptor, alpha polypeptide): (TS12, RNA in situ) PMID:1451656; (TS14, RNA in situ) PMID:1322269; 1 more
- Ptch1 (patched 1): (TS13, RNA in situ) PMID:9636069
- Ncam1 (neural cell adhesion molecule 1): (TS12, RNA in situ) PMID:8330525
- Cdx1 (caudal type homeobox 1): (TS12, immunohistochemistry) PMID:7900985
- Gli1 (GLI-Kruppel family member GLI1): (TS13, RNA in situ) PMID:9636069
- Sp5 (trans-acting transcription factor 5): (TS12, RNA in situ) PMID:11231070; (TS13, RNA in situ) PMID:11231070
- Daam1 (dishevelled associated activator of morphogenesis 1): (TS13, RNA in situ) PMID:15533824
- Arid5b (AT-rich interaction domain 5B): (TS14, RNA in situ) PMID:11404092; (TS13, RNA in situ) PMID:11404092
- Myf5 (myogenic factor 5): (TS12, RNA in situ) PMID:1652425
- Wnt11 (WNT family member 11): (TS12, RNA in situ) PMID:8951078; (TS14, RNA in situ) PMID:8951078
- Bmp5 (bone morphogenetic protein 5): (TS14, RNA in situ) PMID:10079236
- Hs6st2 (heparan sulfate 6-O-sulfotransferase 2): (TS13, RNA in situ) PMID:15499561
- Mef2c (myocyte enhancer factor 2C): (TS14, RNA in situ) PMID:9778514
- Fst (follistatin): (TS14, RNA in situ) PMID:7600958
- Zic3 (zinc finger protein of the cerebellum 3): (TS14, RNA in situ) PMID:11959836
- Mycn (Mycn proto-oncogene, bHLH transcription factor): (TS13, RNA in situ) PMID:7789282
- Aplnr (apelin receptor): (TS12, RNA in situ) PMID:10473142; (TS14, RNA in situ) PMID:10473142
- Gja1 (gap junction protein, alpha 1): (TS12, immunohistochemistry) PMID:1315676; (TS14, immunohistochemistry) PMID:1315676

Further genes annotated to more specific terms (8):
Fgf18, Hoxa3, Jade1, Lbx1, Lfng, Mef2a, Prtg, Zmiz2

Structure: head somite
Identifier: EMAPA:16172
Parent terms: is a somite; part of head paraxial mesenchyme
Child terms with annotated genes: somite 01 (9); somite 02 (8); somite 03 (6); somite 04 (6)
